dilated cardiomyopathy 1NN
Homo sapiens, Alliance of Genome Resources disease annotations

A dilated cardiomyopathy that has material basis in mutation in the RAF1 gene on chromosome 3p25.

Identifier: DOID:0110432
Synonyms: CMD1NN
Parent terms: is a autosomal dominant disease; is a dilated cardiomyopathy
Evidence codes: IAGP association of genotype and phenotype

Associated genes (1):
- RAF1 (Raf-1 proto-oncogene, serine/threonine kinase): implicated, IAGP
